GO term: adenyl-nucleotide exchange factor activity
Species: Homo sapiens
Database: Gene Ontology annotations
Description: Binds to and stimulates the hydrolysis and exchange of adenyl nucleotides by other proteins.
Identifier: GO:0000774
Parent terms: is a ATPase regulator activity
Aspect: molecular function
Evidence codes: IBA biological aspect of ancestor; IDA direct assay; IEA electronic annotation

Genes annotated directly (8):
- BAG3 (BAG cochaperone 3): enables, IDA PMID:20060297; IDA PMID:24318877; IDA PMID:30559338; IBA
- BAG2 (BAG cochaperone 2): enables, IDA PMID:24318877; IEA; IBA
- BAG1 (BAG cochaperone 1): enables, IDA PMID:24318877; IBA
- GRPEL2 (GrpE like 2, mitochondrial): enables, IDA (has input ADP(3-); has input HSPA9; occurs in mitochondrial matrix) PMID:28848044; IEA; IBA
- SIL1 (SIL1 nucleotide exchange factor): enables, IDA (has input HSPA5) PMID:12356756; IBA
- GRPEL1 (GrpE like 1, mitochondrial): enables, IDA (has input ADP(3-); has input HSPA9; occurs in mitochondrial matrix) PMID:28848044; IEA; IBA
- PFN1 (profilin 1): enables, IDA (part of negative regulation of actin filament polymerization) PMID:7758455
- HSPH1 (heat shock protein family H (Hsp110) member 1): enables, IDA PMID:24318877; IBA

Genes annotated directly: enables, IBA (7):
HSPBP1, CCAR2, HSPA4L, BAG4, HYOU1, HSPA4, BAG5
